ribonucleoprotein complex
Candida albicans SC5314, Gene Ontology annotations

A macromolecular complex that contains both RNA and protein molecules.

Identifier: GO:1990904
Synonyms: protein-RNA complex; RNA-protein complex; RNP
Parent terms: is a protein-containing complex
Child terms with annotated genes: spliceosomal complex (71); telomerase holoenzyme complex (5); sno(s)RNA-containing ribonucleoprotein complex (71); small nuclear ribonucleoprotein complex (51); ribonuclease P complex (10); preribosome (86); RNAi effector complex (1); Mei2 nuclear dot complex (7); ribosomal subunit (142); signal recognition particle (7); pre-snoRNP complex (2); cytosolic translation preinitiation complex (10)
Aspect: cellular component
Further genes annotated only to more specific terms: 404
Evidence codes: IBA biological aspect of ancestor; IEA electronic annotation

Genes annotated directly: part of, IEA (5):
LHP1, MNE1, RPL82, RPL8B, SNU13

Genes annotated directly: part of, IBA (15):
BFR1, CAALFM_C103370WA, CAALFM_C111050WA, CAALFM_C305880CA, CAALFM_C305990CA, CAALFM_C307100CA, CAALFM_CR10630WA, DBP2, EFT2, GBP2, HSH49, NAM8, PRP24, RIA1, SBP1
